# abnormal blastopore morphology

Organism: Xenopus tropicalis
Source: Xenbase phenotype annotations

Any unspecified morphological anomaly of the blastopore, such as, for example, abnormal shape or colour.

Genes whose perturbation gives this phenotype (10):
- akt1 (AKT serine/threonine kinase 1): mRNA injection PMID:33318149
- cacna1c (calcium channel, voltage-dependent, L type, alpha 1C subunit): CRISPR|morpholino injection PMID:36335122
- ccdc174 (coiled-coil domain containing 174): morpholino injection PMID:17112317
- cdh3 (cadherin 3): morpholino injection PMID:17112317
- dmd.1 (dystrophin, gene 1): morpholino injection PMID:17112317
- dync1li1 (dynein cytoplasmic 1 light intermediate chain 1): morpholino injection PMID:17112317
- hmg20b (high mobility group 20B): morpholino injection PMID:17112317
- kcnh6 (potassium channel, voltage gated eag related subfamily H, member 6): CRISPR PMID:36335122; morpholino injection PMID:36335122; CRISPR|morpholino injection PMID:36335122
- wnt5b (Wnt family member 5B): morpholino injection PMID:17112317
- znf207 (zinc finger protein 207): morpholino injection PMID:17112317

Identifier: XPO:0102373
Synonyms: abnormal morphology of blastopore
